microRNA set: CGUGACC
Species: Gallus gallus
Database: miEAA, miRBase Seed family mature

microRNAs (1):
gga-miR-12209-3p
